Organism: Homo sapiens
Source: DSigDB
Evidence: PubChem bioassay activity

Targets (5):
- ESR1 (estrogen receptor 1): Ratio Potency (uM) 48.9662 uM; Potency 54.941 uM
- AR (androgen receptor): Ratio Potency (uM) 48.9662 uM; Potency 48.9662 uM
- AHR (aryl hydrocarbon receptor): AhR Potency (uM) 38.5708 uM; Potency 54.4827 uM
- NR1H4 (nuclear receptor subfamily 1 group H member 4): Potency 54.941 uM
- NR3C1 (nuclear receptor subfamily 3 group C member 1)

Compound: Pencycuron
